cardiac muscle
Homo sapiens, Harmonizome dataset TISSUES Text-mining Tissue Protein Expression Evidence Scores

The principal muscle tissue of the vertebrate heart made up of striated fibers that appear to be separated from each other under the electron microscope but that function in long-term rhythmic contraction as if in protoplasmic continuity. (BRENDA Tissue and Enzyme Source Ontology, BTO_0000199)

Set type: tissue
Association: protein-tissue associations from automated text-mining of biomedical literature
Measurement: association by text-mining

Genes (1644):
TNNT2, TNNI3, PLN, NPPA, ACE, DNAH8, MYH6, MB, GJA1, PIK3C2A, GATA4, SOD2, AKT1, RYR2, INS, NPPB, NOS3, CASP3, ATP2A2, TTN, CASQ2, SMUG1, RYR1, CAT, EDN1,
MYL2, BAX, CASQ1, ADRB1, DMD, TPM1, SLC8A1, CRP, KNG1, MEF2C, TNF, GPX1, GPX5, MYBPC3, GPX4, SCN5A, NKX2-5, TBX5, ADCY2, CAV3, CTF1, ALB, MMP2, GOT2, CALM3,
CALM2, CALM1, DNTT, GJA5, REN, MGAM, FABP3, IL6, PKP2, ADRB2, MMP9, IGF1, KCNQ1, JUN, TGFB1, VEGFA, CKM, HCN4, EDNRA, DECR1, PYGB, STAT3, PYGL, HSPA4, PYGM,
ACTC1, GJC1, SGCD, KCNJ11, CS, PPARA, CKB, ITGA2B, PLAT, MYEF2, AGTR1, GOT1, HMOX1, SRF, LDHA, FN1, MPO, IL1B, DSP, KCNJ2, FGF2, HIF1A, CCN2, ADM, LPL,
MYH7, PPARG, TIMP1, MYOCD, CSRP3, JPH2, KCNE1, CRYAB, ISL1, VCL, ETV3, CKMT2, CDH2, GLB1, MTOR, GRK2, ICAM1, ANXA5, ADORA1, HLA-DOB, JUP, MYBPC2, GAPDH, KCNA5, NR3C2,
NT5E, TRDN, CKMT1B, TNNI1, S100A1, CD34, NFAT5, CKMT1A, ANKRD1, CTSD, KCNH2, CAST, GCG, MLX, TBX20, ADO, GSK3B, AMH, NOS2, AGT, MYOM2, MAPK14, PDE5A, UTS2, LMNA,
FOS, TIMP4, NPR1, CASP9, PFKM, CD36, COLQ, HAND2, GUCY2C, BNIP3, ANK2, ADA, MYL3, ACE2, HCN2, MMP1, BCL2, CACNA1S, MCAT, TERF2, GSR, PPIF, BCL2L1, NOX4, KCNE2,
MESP1, BECN1, SELP, TBX18, JAK2, CXCL12, CCL2, PROM1, HDAC5, GATA6, DSG2, HBA2, TSPO, MAPK3, NRG1, TBX2, HBA1, SIRT1, FGF1, TP53, SLN, CALCA, APLNR, MYL12B, NPPC,
TLR4, CASP8, QDPR, ADRA1A, MAPK8, GNAQ, VWF, EFS, SRC, RPS6KB1, ABCC8, PRKD1, ADRA1D, FXYD1, HSPA1A, CMA1, ATIC, MYLK, SCARB2, MDH2, MDH1, SLC9A1, PARP1, KCNJ8, PRKAG2,
HK1, BMP4, KCNIP2, VCAM1, PTH, TTR, PLA2G1B, RAC1, RAC3, KMT2A, PTPA, SCARB1, NFATC3, ADRA1B, DAG1, MEF2A, PTGS2, ATP2A1, ACTB, KCNA4, RCAN1, ATP11A, MYOD1, ANGPT1, NEB,
CALR, TAFAZZIN, GATA5, LEP, ACTG1, OBSCN, HDAC9, TMEM43, BMP10, GAA, TIMP2, UCN, FXN, CAV1, ADCY6, CAMK2G, HSP90AA1, CYP11B2, NPY, SMAD2, ACO2, OGT, UCP3, DDIT3, NOTCH1,
KCNJ4, HMGB1, KCNJ5, MFN2, CACNA1C, INSR, IRX4, SLC2A1, MYL1, MAP3K5, MAPT, NEBL, PDE4A, ALPP, HAND1, ALPG, ALPL, PNMA2, PPP3CB, RDH11, EIF2AK3, LDB3, HEY2, G6PD, FKBP1A,
SPP1, TPTE, IDH2, TXN, FTH1, IRS1, PKLR, IL10, HSF1, ERG, PKM, GHRL, GDF15, CAMK2B, EMD, ALDH2, FTL, DPP4, DSC2, SGCA, SGCG, GNA11, RAMP2, RYR3, CORIN,
KDR, GNA15, ZFPM2, MYL12A, GSTA1, BMP2, TBX3, TFAM, PLG, CDH5, RPIA, SCN1B, MLYCD, GLE1, MYOZ2, GSTA4, GSTA2, FBXO32, GSTA3, SERPINE1, OPA1, AKAP1, CYP2J2, UCP2, PTEN,
PCNA, DNM2, CALCRL, SMYD1, TIMP3, HRC, FLT1, SCN4A, AKAP7, HSPD1, AVP, TAC1, SRI, TCAP, PPP1R12A, ELP1, PSMC6, MIF, ASPH, ILK, CDK13, MMP14, IGLV2-8, PGF, TNC,
EXTL1, NFATC4, EEF2, TH, ADK, F3, MBTPS1, PDE3A, LDHC, ANXA7, RAMP3, LGALS3, ERBB4, NOS1, WT1, MYPN, LAMP2, CD4, DMPK, CXCL8, POPDC2, CASR, CRIP3, TRIM72, ITPR3,
FPGT, AKR1B1, EGR1, MME, PNPLA2, ERBB2, NANOG, CACNA1G, MYL7, TGFB3, CYBA, EPHX2, FOXO1, RGS4, ANK1, PIK3CG, AIFM1, SACS, TNFRSF1B, LDHB, PPARD, IGF1R, SMAD3, HDAC4, MLC1,
FHL2, FASLG, KCND2, GLP1R, CREB1, HMGCR, CABIN1, SERPINC1, ITPR1, SCN8A, POPDC1, ITGAM, KLF4, NGF, LDHAL6B, SELE, TF, XIRP2, JPH1, EPOR, DLL1, ACTN2, TMSB4X, IL18, ITGB1BP2,
CTSB, KCNC1, ATF6, CD59, NFKBIA, RGS2, HK2, SCN3A, OGDH, MSTN, EGFR, RNASEH2A, CA2, LDHAL6A, EIF4E, RAMP1, ROCK1P1, TNNT1, RPS6, GUSB, MAP4, ROCK1, UBAP1, CXADR, SIX4,
NPR3, EIF4EBP1, CA5B, XDH, WNT11, SGCB, UCN2, DNM1L, PPARGC1A, SLC6A2, TNNI2, DSE, ACP3, LRRC10, HEXIM1, CARD17P, AMPD1, NAV1, COL1A2, CTNS, PPP1R1A, UTRN, TAGLN, F2, DES,
OLR1, F8, SOD3, PCLAF, HADH, HCN1, SHF, POMC, ATG5, MEF2D, MYOT, RGS3, FGFR1, XIAP, APOE, ZNF667, SLC25A4, TRPC3, GRK5, CD44, MYOG, VASP, ENO3, LOX, MYOM1,
ESR1, ADIPOR1, C5AR1, SULT4A1, GSN, PDE4D, ATG7, EIF4G1, TMOD1, ZHX2, ACHE, SLC6A7, BCHE, DGKZ, PLIN5, THBS4, MNX1, CACNB2, STAT1, CD68, VEGFB, SLC27A1, TLR2, GHSR, CTH,
TRPM4, RAPGEF3, RAC2, EPO, CCND2, KLF10, GBE1, ELANE, COQ9, NFATC1, S100B, HSPB2, F9, TBK1, MECOM, YIPF1, AMY2A, TXNL1, XIRP1, MMP3, IGLV2-14, PPP3CA, CPT2, HTRA2, EDN3,
HBD, LATS2, PDYN, CDK9, SOCS3, TNFRSF1A, PTPN11, H3-7, SIX5, TRPC1, CA3, MAP1LC3B, NRF1, H3-3B, H3-3A, MFN1, CHGA, ECE1, KCNE3, UTS2R, EGLN3, PPIG, ALPK3, SIRT3, NOG,
CCND1, CCNA2, BMPR1A, ULK1, GRB2, SMAD7, ANGPT2, SMYD2, KLF15, APOB, CSN1S1, TXNIP, AGL, HES3, DYSF, COL18A1, CHRM2, AGER, MYD88, CAVIN4, CACNA1H, HBEGF, GLS2, CLCN3, FOXO3,
FSTL1, DLG1, THY1, DUOX2, DUOX1, FHL1, TBX1, CAPN2, FGF16, PNPLA8, MIR21, RRAD, APOA1, STK11, AKAP13, SUCLG2, VDR, CACTIN, UBR5, SOX2, ADM2, SLC9A6, PDGFB, SLC9A9, ARRB1,
BSG, DMRTA1, ATP5PO, RPS6KA5, AHNAK, MAPKAPK2, PRDX5, DIABLO, ARHGEF12, ACADVL, GMPS, DAND5, DSC3, KCNJ3, GLS, IL18BP, MAP2K3, LMOD3, SHC2, NR3C1, WAPL, MMP13, PRB3, THAP5, ANKRD2,
MMP8, RAB4A, MMUT, CDK2, GLRX, PTGIR, EDA, ODC1, THUMPD1, MET, PTPN3, LMCD1, TFEB, SPHK1, APAF1, ADORA2A, SIRPA, AMPD3, HBB, FLNC, BDKRB2, NES, TRPC6, COG2, PRF1,
PRKG1, NAMPT, CST3, CRHR2, AK1, TNXB, TNXA, IRS2, BCL2L11, LCN2, HSPB6, NPTXR, ADORA3, PPP1CA, ENPEP, CFB, CSN3, HSPA8, ADIPOR2, GJD3, NOX1, CREM, IRX5, AKT2, IL33,
CDKN1A, TBXA2R, FRMPD1, SIRT2, MAPK7, USP5, TEAD4, SLC27A6, INA, ADRB3, YY1, ANG, SERPING1, TGFB2, TRIM63, JAG1, NFE2L2, IL2, ITPR2, TRIM55, GINS3, TJP1, LDLR, LEPR, CFTR,
HDAC2, MGP, KCNJ12, ANK3, JARID2, CDK4, TAP1, TNFRSF12A, GJA4, PGK1, MYOZ1, TAB1, KCND3, RING1, MIR133B, PIK3CB, CTNNBIP1, FUT2, LYZ, NKX6-2, CFL2, HGF, COL3A1, FUT4, HAX1,
KCNJ13, ABCC9, PHF12, MAPK11, CAV2, KLHL31, CTSS, PNP, CPT1A, TYRO3, RAPGEF4, PAK1, MAPK9, TNS1, F2R, IRF6, CRAT, VDAC1, PPP1R3A, CLIC2, CTNNB1, ACSL1, COX4I1, PKD1, TFG,
MYF5, HSPB8, CFD, JAK1, SLC9A2, GLA, ANXA6, CD40LG, PLA2G4A, RETN, TCF21, HRAS, CNTN3, SELL, SLC4A4, PAPPA, SST, FOXRED1, CTNNA3, NRAP, ITGA7, KLK1, MPIG6B, PRAC1, IL1A,
PPBP, GAP43, PPP1CB, ATP2A3, PDLIM5, PRRC2A, GGT1, BDKRB1, RIPK4, MAP2K1, SIRT5, ACYP1, BBC3, RGS5, CTRL, IL1RN, WNT3A, IGF2R, FGD1, MMP7, PPP2CA, THBS1, IKBKB, CASZ1, COL1A1,
LIMS2, HSPE1, ACYP2, FNDC1, AR, ROCK2, NCBP1, SERPINB6, PXN, AKIP1, SIRT7, HPR, VGLL4, CXCR4, AOC2, PPP1CC, EEF1A1, DBH, APEH, HP, OPN3, PRDX3, PPP2CB, PITX2, EEF2K,
HSPBP1, SCN3B, IGF2, AKAP5, DHRS7C, MAP2, KCNE5, VIP, ATP5IF1, PPP5C, EHMT1, NR4A1, SIRT6, SYNM, ITGA2, PPEF1, CASK, SLC9A5, TSC2, GRN, KCNMA1, SGK1, FGF4, DCN, TRIM21,
TMEM254, PLAC9, DYDC2, TRPM7, GPX3, LPCAT3, CNR1, CR1, ACTA1, CDKN2A, TNFRSF11B, NXT2, ATP1B1, ACKR5, SLMAP, ATP5F1D, THRSP, LIPE, SPARC, SHOX2, USO1, LIFR, TXN2, AMD1, AGTRAP,
MYLK3, CDC42, LYVE1, HOPX, FSTL3, PKD1P6, EDNRB, PDCD4, C16orf82, MYBPC1, PPP6C, SEBOX, B3GAT1, SAR1A, BIRC5, CBS, HAMP, HES2, SLC6A6, MAOA, CFC1B, IGLV3-9, PDLIM3, MON1A, ADAMTS1,
PPP3CC, TMOD4, MYH10, TPM3, EIF2S1, S1PR1, CD55, BBOX1, RPE65, PLIN4, SLC50A1, CDKN1C, SDC4, TPM2, KCNA2, FBN2, SORBS2, RACK1, FGF23, RALA, MRTFA, SMAD4, PER2, PDE3B, LAMA2,
TBXAS1, IRX1, PER1, PNKD, PDZK1IP1, PLCB1, HDAC1, CAPNS1, CLMP, PDGFRA, MAP2K7, MARK3, NPS, KCNA1, CEMIP2, PPIA, RNF207, PVALB, SLC17A5, SPTBN1, LIPC, ABCC6, OR10K2, PPT1, FBN1,
NCAM1, BAD, SIRT4, ADORA2B, IGLV1-50, ERN1, TERT, YWHAH, GP6, LAD1, CCR2, HJV, PTCH1, NDUFA1, SDF4, NQO1, KCNK2, MMP10, CCN4, VCAN, TLN2, MSX1, AIRE, MBNL1, PLA2G6,
FGF5, TSN, MSX2, ATF3, MYH7B, RAP2B, PTHLH, RAB1B, CTSL, MCM8, CSF3, NGDN, JUND, CYBB, P2RY6, ARF3, ANGEL1, KL, F7, PRKN, PLA2G2A, LRRC39, ATP2C1, MPST, PROS1,
HAS2, RGS6, GSTM2, IGLV5-52, RHOD, RFFL, USP53, TRIM37, LMOD2, PTGIS, EDN2, PIDD1, COMT, PURB, TYK2, BNIP3L, CIB1, FMN1, DDAH1, PLA2G10, GFAP, S1PR3, RXRA, TEAD3, AARD,
FGFR2, CCNT1, SMPD2, ESAM, ITGA4, ACACB, POPDC3, FBLN1, TOMM20, FBLN2, AHR, RASA1, CCNDBP1, PLAU, CRH, DERL3, UBA52, SSB, PROKR1, RRM1, SLC29A1, CACNA2D1, MSRA, IMMT, MTTP,
RANGRF, STIM1, WDR26, ATP6AP2, IDH3A, ADCY5, PGAM2, BIRC3, PPP4C, IGLL5, PDGFC, AGTR2, APOO, CXCL10, LPA, SRSF2, BBS2, FBXL22, PER3, ALDOA, ADSS2, RBM24, HSPB7, DDR2, ALDOC,
GCH1, RFC2, PTPRD, LRPAP1, SLC8A2, SPRED1, KCNAB1, PTAFR, SLC18A3, NLRP3, THRA, CD79A, MYH11, MMD, SPRY1, HADHA, KCNB1, CLEC3A, ZNF80, TXNRD2, DUSP6, FLNB, CHKB, CHAT, LIMS3,
HEY1, ZFPM1, FLNA, ALG10B, UNC45B, CCDC9B, CCL3, KCNG2, IL17A, CLEC2B, TRPV1, HGS, CCR5, SHH, MRTFB, MYLK2, ATG12, MYL11, ACTN1, PNMT, TFRC, CTNNA1, BIN1, PPP1R3E, LMNB1,
PDP1, HCN3, PTPN12, DNAJB1, TCF4, MAP2K4, EXT1, MAPK1, SLC25A20, LAX1, LARGE2, XBP1, STBD1, PTK2B, HTR3A, RASD1, C3, ABCG2, CD151, IGLV3-10, IGLV5-48, P2RX1, FGF11, FADD, FGF8,
RPS6KA2, BGN, GLRX2, IGFBP3, CLEC10A, DAXX, FGF21, SMPD1, FRS2, BAG1, CELF4, NCR3, FBLL1, AQP1, SFRP1, SQSTM1, B2M, UBTF, PENK, SERPINA4, MCOLN1, TNNT3, RBM20, TUBB, TNFSF13B,
BHLHE22, FES, EED, ENO2, OXCT1, PTMS, IRX2-DT, DICER1, TRIM54, S100A6, SP1, NOS1AP, PCOLCE, NCKIPSD, YWHAG, TKT, IDH3G, PLIN1, FOSL1, DST, LBR, HSPA5, SOX17, PRKCA, SLC9A3,
TEAD1, UTS2B, RPTOR, IGLV9-49, HAT1, PIGP, GYS1, PTPN1, NKX2-6, RGS16, HSD11B2, TLR9, GPD1L, IDS, HSPB1, AHCY, FGF9, RO60, EEF1A1P6, NELFA, CNTF, OGA, KCNE4, DKK1, ITGB3,
OBSL1, SCN2A, PTGDS, HLA-C, PHB1, EIF2B5, MYC, ADAM17, HDAC3, DLG2, ATP2B4, PLA2G12A, COX5A, HSP90B1, COQ7, MMP12, BLVRA, AMPD2, SPTB, PKN1, GMEB1, TNPO3, RB1, SMARCD3, ACOT1,
LIG3, NLRP1, PF4, WTIP, FKRP, PALLD, NALF2, BAG3, S100A4, MDM2, ADCY8, VANGL2, AOC3, VEGFD, TUBGCP4, FGF10, TIE1, GPER1, SOX6, VLDLR, ME3, PNOC, MYL6B, ATF4, LAMB2,
NAB1, ARHGDIA, ATP1A1, OXTR, GSS, MASP2, IDH3B, COQ4, LCK, FBL, ALDOB, HFE, PGAM1, M6PR, ALDH1A2, CALD1, CDIPT, WNT5A, SMYD5, BANF1, CRIP2, BPGM, PAM, SMARCA4, FOSB,
DNASE1, HRH2, CYCS, APCS, PDGFRB, CP, RHEB, ACSS2, TFPI, BIRC6, PRSS30P, AURKB, SPPL2C, PLCL1, YME1L1, NME2, INIP, IFNB1, CCL7, SEMA3A, CDK7, KCP, LATS1, RNF41, GPR83,
P2RY2, ITGAL, CASP2, OSM, BIRC2, SLC25A6, CDKN1B, FICD, FST, PKP1, ME1, HSPA1B, RRP12, TRPV2, VAMP5, MON2, REL, ZDHHC23, NNT, ESR2, GPANK1, CAND2, JPT2, SGCE, ESRRA,
IDUA, SNTB1, HOMER1, MTO1, CCDC85B, SNX21, STRN, CCL5, FBXO17, DYDC1, XPO1, LTBP2, AQP7, NT5C1A, CA1, KEAP1, SLC6A1, PIGF, SCN10A, SYNE1, TGFBR1, JUNB, S1PR2, SLC22A3, GABARAPL1,
PCYT1A, LUM, ADCY10, SLC35E2B, SH2D4B, ATF2, E2F1, ERBB3, DLST, SELENON, P2RY11, PPAN-P2RY11, GPT, CNOT2, FGF17, PLIN2, DNAJC5, HLA-DRB1, KCNQ2, TLL1, DDX39B, ITGB1, CFAP251, CNBP, NDUFA5,
CACNG1, THBS2, PXDN, C1QTNF9, FANCB, PITX1, PTGER4, FRZB, OPRM1, NEUROD1, SORD, SLC35B2, PKD2, UBE2H, PTGS1, THBD, PTN, KCTD6, IDH1, RCC2, HLA-B, PLIN3, SFRP2, MCAM, CACNB1,
CAMK2D, RHOA, TUBA1A, NECTIN1, ADCY9, UCN3, PRMT1, NEXN, PGRMC1, DIPK2A, NDRG4, CCN1, ANO1, H1-1, ABCB1, F2RL1, DDAH2, LUZP6, CXCL9, SPSB1, EGLN2, SCYL3, SDHA, ENHO, EPHB4,
TES, SERPINA3, AKAP10, PLEK, GZMH, KCNJ14, FABP4, ALDH6A1, NCF4, SRY, CASP7, PLCG1, C1R, NLE1, WIPF2, RRM2, GREM2, ACOT2, F13A1, GPT2, CITED2, MSTO1, MYLK4, RGN, SIM2,
CTSG, LSR, ENTREP3, GATA2, CYSLTR2, TAT, UQCRH, HRH1, ATP6V0C, GNB1, ITIH3, RBPJ, APOC2, USH1G, EPB41, GZMM, HMOX2, FXR1, NDUFB5, NMT1, HSPA12B, CCL13, PCP4, P4HA2, SLC29A2,
EIF3M, CSAD, SERPINA5, CLCF1, AURKA, MYBPH, CAMK1, KCNC4, NEK6, ANXA1, CNTN2, GPR39, TICAM2, OAZ3, POLG, MATN2, PIAS1, INTU, HEPH, ANXA2, GCLM, DPP6, OCA2, TNFRSF4, SLC40A1,
VEZF1, NDP, PAH, KLF2, NCS1, ORAI1, POLI, GCLC, UGP2, MNT, PGD, WNT7A, FBP1, ABHD5, ETS2, TLR5, F11R, PDSS1, PDPN, OPCML, MYF6, NTM, ITPA, NF1, FKTN,
GALP, ITGA6, TSHR, P2RX7, SLC25A46, APLN, ABRAXAS2, RCHY1, RHAG, ECHDC2, ACSS1, SCN4B, BMP2K, BMX, EPHA6, ARMC10, FBXW10B, C18orf54, ATG4C, SERPINF2, SARS1, TLR7, CD2, PRSS21, IL17RC,
BMP1, MYCN, MTHFR, SERPINA10, MYO5A, CST4, NDUFS2, PIGS, MAVS, ADAMTS13, CSF2, GPX6, CAMK2N2, AASS, OR10K1, PTP4A1, PTCD2, CYP2C9, CYP2D7
